Gene set: H3K36me3 Neurosphere Cultured Cells Ganglionic Eminence Derived
Species: Homo sapiens
Database: Enrichr library Epigenomics Roadmap HM ChIP-seq
Set type: genes marked by a histone modification in a cell type, from ChIP-seq
Resource: http://www.roadmapepigenomics.org/

Genes (71):
ABHD16B AGER ANAPC2 CDCA5 CNPY2 COL6A1 DDAH2 EIF4A1 FAM89B GNB3 HYAL1 JMJD8 KCNJ14 KCNRG LAT LRRC66 MIR103A1 MIR106B MIR124-2 MIR130A MIR135A1 MIR186 MIR195 MIR23A MIR24-2
MIR26B MIR27A MIR3064 MIR339 MIR497 MIR671 MIR744 MIRLET7A2 MVP NPEPL1 PCDHA13 PCDHB15 PCDHGA11 POLR2C S100G SLC6A16 SNORA64 SNORD33 SNORD34 SSNA1 STON2 SYCE1L TAS2R19 TAS2R20 TAS2R30
TAS2R31 TAS2R33 TAS2R36 TAS2R43 TAS2R45 TAS2R46 TAS2R50 TP53TG5 ZFPL1 ZMAT2 ZNF117 ZNF490 ZNF595 ZNF708 ZNF716 ZNF718 ZNF726 ZNF728 ZNF732 ZNF90 ZSWIM1
